Organism: Drosophila melanogaster
Source: FlyBase gene groups

Members (1):
- Ufm1 (Ubiquitin-fold modifier 1)

Gene group: Ufm1 proteins (UFM1)
Identifier: FBgg0001756
Parent terms: subgroup of Ubiquitin-like proteins (UBL)
